Organism: Homo sapiens
Source: miEAA, NPInter mature

microRNAs (82):
hsa-miR-151a-3p, hsa-miR-495-3p, hsa-miR-382-3p, hsa-miR-582-3p, hsa-miR-6835-3p, hsa-miR-1468-5p, hsa-miR-454-3p, hsa-miR-4295, hsa-miR-3122, hsa-miR-545-3p, hsa-miR-152-3p, hsa-miR-1290, hsa-miR-527, hsa-miR-513c-5p, hsa-miR-129-1-3p, hsa-miR-4298, hsa-miR-140-3p, hsa-miR-548d-3p, hsa-miR-329-3p, hsa-miR-300, hsa-miR-205-3p, hsa-miR-2276-3p, hsa-miR-1244, hsa-miR-381-3p, hsa-miR-29b-2-5p,
hsa-miR-362-3p, hsa-miR-758-3p, hsa-miR-452-3p, hsa-miR-145-3p, hsa-miR-130b-3p, hsa-miR-130a-3p, hsa-miR-369-3p, hsa-miR-337-3p, hsa-miR-544a, hsa-miR-212-5p, hsa-miR-767-3p, hsa-miR-650, hsa-miR-550a-5p, hsa-miR-129-2-3p, hsa-miR-323a-3p, hsa-miR-2053, hsa-miR-4271, hsa-miR-19a-3p, hsa-miR-132-3p, hsa-miR-17-3p, hsa-miR-517-5p, hsa-miR-1275, hsa-miR-1302, hsa-miR-30d-3p, hsa-miR-301a-3p,
hsa-miR-3120-3p, hsa-miR-3666, hsa-miR-1183, hsa-miR-139-3p, hsa-miR-4326, hsa-miR-586, hsa-miR-338-3p, hsa-miR-19b-1-5p, hsa-miR-33b-3p, hsa-miR-4676-3p, hsa-miR-379-3p, hsa-miR-30e-3p, hsa-miR-148b-3p, hsa-miR-30a-3p, hsa-miR-33a-3p, hsa-miR-4273, hsa-miR-20b-3p, hsa-miR-3121-3p, hsa-miR-148a-3p, hsa-miR-549a-3p, hsa-miR-144-3p, hsa-miR-301b-3p, hsa-miR-625-3p, hsa-miR-2052, hsa-miR-892c-3p,
hsa-miR-29c-3p, hsa-miR-101-3p, hsa-miR-29a-3p, hsa-miR-517c-3p, hsa-miR-548g-3p, hsa-miR-1228-3p, hsa-miR-518a-3p

microRNA set: MXD1
